Organism: Gallus gallus
Source: Gene Ontology annotations
Aspect: biological process
Evidence codes: IEA electronic annotation

Genes annotated directly (1):
- RB1 (RB transcriptional corepressor 1): involved in, IEA

Further genes annotated to more specific terms (8):
DDR2, TGFB2, RLTPR, BMP2, COLGALT1, MELTF, RGCC, BVES

GO term: positive regulation of extracellular matrix organization
Any process that activates or increases the frequency, rate or extent of extracellular matrix organization.
Identifier: GO:1903055
Synonyms: positive regulation of extracellular matrix organisation; up regulation of extracellular matrix organisation; up regulation of extracellular matrix organization; up-regulation of extracellular matrix organisation; up-regulation of extracellular matrix organization; upregulation of extracellular matrix organisation
Parent terms: is a positive regulation of cellular component organization; is a regulation of extracellular matrix organization
Regulates: positively regulates extracellular matrix organization
Child terms with annotated genes: positive regulation of extracellular matrix constituent secretion (1); positive regulation of extracellular matrix disassembly (4); positive regulation of extracellular matrix assembly (2); positive regulation of collagen fibril organization (2)
